Organism: Nakaseomyces glabratus CBS 138
Source: Gene Ontology annotations
Aspect: biological process
Evidence codes: IEA electronic annotation

Genes annotated directly: acts upstream of or within, IEA (16):
- PUP2 (proteasome core particle subunit alpha 5)
- CAGL0F04477g
- CAGL0G01804g
- CAGL0M14003g
- CAGL0D03058g
- CAGL0H07007g
- CAGL0F01199g
- SCL1 (proteasome core particle subunit alpha 1)
- CAGL0I04906g
- CAGL0I10406g
- CAGL0L04312g
- CAGL0J04422g
- CBF3D
- CAGL0H09548g
- CAGL0H06105g
- CAGL0A04719g

Further genes annotated to more specific terms (35):
- CAGL0K10494g
- CAGL0L06578g
- CDC48 (AAA family ATPase CDC48)
- CAGL0L01947g
- CAGL0C04609g
- CAGL0I06402g
- CAGL0J09108g
- CAGL0F06787g
- CAGL0D04246g
- CAGL0A00605g
- CAGL0M04235g
- DID4 (ESCRT-III subunit protein DID4)
- VPS27 (ESCRT-0 subunit protein VPS27)
- CAGL0M00528g
- CAGL0C04719g
- CAGL0D03344g
- CAGL0J04488g
- SNF7 (ESCRT-III subunit protein SNF7)
- CAGL0H07315g
- YDJ1 (type I HSP40 co-chaperone YDJ1)
- CAGL0I04576g
- CAGL0L09152g
- CAGL0E04752g
- CAGL0K10252g
- CAGL0L09020g
- CAGL0K02761g
- CAGL0A04807g
- CAGL0J02618g
- VPS24 (ESCRT-III subunit protein VPS24)
- CAGL0J00605g
- UBP3 (mRNA-binding ubiquitin-specific protease UBP3)
- CAGL0H05181g
- CAGL0M06105g
- RAD6 (E2 ubiquitin-conjugating protein RAD6)
- UFD1 (polyubiquitin-binding protein UFD1)

GO term: protein catabolic process
The chemical reactions and pathways resulting in the breakdown of a protein by the destruction of the native, active configuration, with or without the hydrolysis of peptide bonds.
Identifier: GO:0030163
Synonyms: cellular protein breakdown; cellular protein catabolic process; cellular protein catabolism; cellular protein degradation; protein breakdown; protein catabolism
Parent terms: is a macromolecule catabolic process; is a protein metabolic process
Child terms with annotated genes: protein quality control for misfolded or incompletely synthesized proteins (3); glycoprotein catabolic process (1); proteasomal protein catabolic process (20); modification-dependent protein catabolic process (40); mitochondrial protein catabolic process (1)
